regulation of heterochromatin formation
Dictyostelium discoideum, Gene Ontology annotations

Any process that modulates the frequency, rate, extent or location of heterochromatin formation.

Identifier: GO:0031445
Synonyms: regulation of heterochromatin assembly
Parent terms: is a regulation of gene expression; is a regulation of heterochromatin organization
Regulates: regulates heterochromatin formation
Child terms with annotated genes: regulation of regulatory ncRNA-mediated heterochromatin formation (1); negative regulation of heterochromatin formation (2)
Aspect: biological process
Evidence codes: IBA biological aspect of ancestor

Genes annotated directly (1):
- DDB_G0282711 (PHD zinc finger-containing protein): involved in, IBA

Further genes annotated to more specific terms (2):
DDB_G0268158, eriA
